Organism: Homo sapiens
Source: miEAA, GO Annotations indirect mature

microRNAs (124):
- hsa-miR-423-5p
- hsa-miR-6884-5p
- hsa-miR-590-3p
- hsa-miR-6809-3p
- hsa-miR-4666b
- hsa-miR-7111-3p
- hsa-miR-1-3p
- hsa-miR-125b-2-3p
- hsa-miR-6888-5p
- hsa-miR-665
- hsa-miR-340-5p
- hsa-miR-4635
- hsa-miR-548ap-5p
- hsa-miR-548az-5p
- hsa-miR-4670-3p
- hsa-miR-548c-5p
- hsa-miR-507
- hsa-miR-4425
- hsa-miR-548am-5p
- hsa-miR-548aq-5p
- hsa-miR-450b-5p
- hsa-miR-557
- hsa-miR-4715-5p
- hsa-miR-519e-5p
- hsa-miR-320a-3p
- hsa-miR-510-5p
- hsa-miR-4759
- hsa-miR-4478
- hsa-miR-3120-3p
- hsa-miR-450a-1-3p
- hsa-miR-155-5p
- hsa-miR-6833-3p
- hsa-miR-548b-5p
- hsa-miR-6507-5p
- hsa-miR-3169
- hsa-miR-548ad-5p
- hsa-miR-6852-3p
- hsa-miR-548i
- hsa-miR-6739-5p
- hsa-miR-548d-5p
- hsa-miR-548ar-5p
- hsa-miR-3929
- hsa-miR-5690
- hsa-miR-548ab
- hsa-miR-3121-5p
- hsa-miR-8083
- hsa-miR-6515-3p
- hsa-miR-548ay-5p
- hsa-miR-8080
- hsa-miR-548y
- hsa-miR-4768-3p
- hsa-miR-3117-3p
- hsa-miR-375-3p
- hsa-miR-499a-3p
- hsa-miR-3680-3p
- hsa-miR-6745
- hsa-miR-548w
- hsa-miR-942-5p
- hsa-miR-4668-5p
- hsa-miR-4686
- hsa-miR-548h-5p
- hsa-miR-1247-3p
- hsa-miR-515-5p
- hsa-miR-4529-5p
- hsa-miR-25-5p
- hsa-miR-548o-5p
- hsa-miR-513b-5p
- hsa-miR-499b-3p
- hsa-miR-512-5p
- hsa-miR-513a-5p
- hsa-miR-6792-3p
- hsa-miR-4259
- hsa-miR-3153
- hsa-miR-4649-3p
- hsa-miR-4753-3p
- hsa-miR-4695-5p
- hsa-miR-548au-5p
- hsa-miR-548a-5p
- hsa-miR-548ak
- hsa-miR-4683
- hsa-miR-4659b-3p
- hsa-miR-559
- hsa-miR-6780a-3p
- hsa-miR-384
- hsa-miR-7975
- hsa-miR-137-3p
- hsa-miR-485-5p
- hsa-miR-548bb-5p
- hsa-miR-4327
- hsa-miR-20a-3p
- hsa-miR-4433a-3p
- hsa-miR-3664-3p
- hsa-miR-4495
- hsa-miR-3185
- hsa-miR-1827
- hsa-miR-5571-5p
- hsa-miR-629-3p
- hsa-miR-4709-3p
- hsa-miR-3165
- hsa-miR-136-5p
- hsa-miR-5571-3p
- hsa-miR-4722-5p
- hsa-miR-5011-3p
- hsa-miR-548n
- hsa-miR-3909
- hsa-miR-4799-5p
- hsa-miR-548as-5p
- hsa-miR-4691-5p
- hsa-miR-6733-5p
- hsa-miR-363-5p
- hsa-miR-513c-5p
- hsa-miR-1236-3p
- hsa-miR-501-5p
- hsa-miR-548j-5p
- hsa-miR-548ae-5p
- hsa-miR-548t-5p
- hsa-miR-3616-5p
- hsa-miR-6875-3p
- hsa-miR-4659a-3p
- hsa-miR-573
- hsa-miR-431-5p
- hsa-miR-4457
- hsa-miR-4768-5p
- hsa-miR-7160-5p

microRNA set: negative cofactor 2 complex (GO:0017054)
